negative regulation of mast cell differentiation
Mus musculus, Gene Ontology annotations

Any process that decreases the rate, frequency or extent of mast cell differentiation, the process in which a relatively unspecialized myeloid precursor cell acquires the specialized features of a mast cell. A mast cell is a cell that is found in almost all tissues containing numerous basophilic granules and capable of releasing large amounts of histamine and heparin upon activation.

Identifier: GO:0060377
Parent terms: is a negative regulation of myeloid leukocyte differentiation; is a regulation of mast cell differentiation
Regulates: negatively regulates mast cell differentiation
Aspect: biological process
Evidence codes: IDA direct assay

Genes annotated directly (1):
- Zfpm1 (zinc finger protein, multitype 1): involved in, IDA PMID:18063754
